Organism: Rattus norvegicus
Source: Gene Ontology annotations
Aspect: cellular component
Evidence codes: IEA electronic annotation; ISO sequence orthology

Genes annotated directly (3):
- Mapre3 (microtubule-associated protein, RP/EB family, member 3): located in, IEA; ISO
- Mapre1 (microtubule-associated protein, RP/EB family, member 1): located in, ISO
- Misp: colocalizes with, IEA | located in, ISO

GO term: mitotic spindle astral microtubule end
Any microtubule end that is part of a mitotic spindle astral microtubule.
Identifier: GO:1905721
Synonyms: mitotic spindle astral microtubule tip
Parent terms: is a microtubule end; part of mitotic spindle astral microtubule
